regulation of establishment or maintenance of cell polarity
Mus musculus, Gene Ontology annotations

Any process that modulates the frequency, rate or extent of the specification, formation or maintenance of anisotropic intracellular organization or cell growth patterns.

Identifier: GO:0032878
Parent terms: is a regulation of cellular process
Regulates: regulates establishment or maintenance of cell polarity
Child terms with annotated genes: regulation of establishment of cell polarity (22); regulation of establishment or maintenance of cell polarity regulating cell shape (2)
Aspect: biological process
Evidence codes: IBA biological aspect of ancestor; IDA direct assay; IEA electronic annotation; ISO sequence orthology; ISS sequence or structural similarity

Genes annotated directly (4):
- Igf1 (insulin-like growth factor 1): acts upstream of or within, IDA PMID:7848824
- Llgl1 (LLGL1 scribble cell polarity complex component): involved in, IBA
- Tek (TEK receptor tyrosine kinase): involved in, ISS; ISO
- Llgl2 (LLGL2 scribble cell polarity complex component): involved in, IBA; IEA; ISO

Further genes annotated to more specific terms (23):
Abl1, Abl2, Ankfn1, Arfgef1, Cdh5, Cfl1, Cyrib, Dock8, Flot2, Gata3, Gsn, Kank1, Kif20b, Kif3a, Krit1, Plekhg3, Rack1, Rap1b, Rictor, Ripor2, Rufy3, Shtn1, Wdpcp
